Organism: Homo sapiens
Source: Harmonizome dataset GAD Gene-Disease Associations
Set type: disease
Association: gene-disease associations curated from genetic association studies
Measurement: genetic association by data aggregation from genome-wide association and other genetic association studies

Genes (35):
- FADS1 (fatty acid desaturase 1)
- NR1H3 (nuclear receptor subfamily 1 group H member 3)
- CETP (cholesteryl ester transfer protein)
- LIPC (lipase C, hepatic type)
- ABCA1 (ATP binding cassette subfamily A member 1)
- HNF4A (hepatocyte nuclear factor 4 alpha)
- TOMM40 (translocase of outer mitochondrial membrane 40)
- FADS3 (fatty acid desaturase 3)
- FOLH1 (folate hydrolase 1)
- MADD (MAP kinase activating death domain)
- UCP1 (uncoupling protein 1)
- PRMT8 (protein arginine methyltransferase 8)
- SLC12A3 (solute carrier family 12 member 3)
- TTC39B (tetratricopeptide repeat domain 39B)
- HERPUD1 (homocysteine inducible ER protein with ubiquitin like domain 1)
- MVK (mevalonate kinase)
- CMA1 (chymase 1)
- LDLR (low density lipoprotein receptor)
- APOA1 (apolipoprotein A1)
- CTCF (CCCTC-binding factor)
- FADS2 (fatty acid desaturase 2)
- PLTP (phospholipid transfer protein)
- LIPG (lipase G, endothelial type)
- APOC3 (apolipoprotein C3)
- APOB (apolipoprotein B)
- LCAT (lecithin-cholesterol acyltransferase)
- MMAB (metabolism of cobalamin associated B)
- LPL (lipoprotein lipase)
- APOE (apolipoprotein E)
- GALNT2 (polypeptide N-acetylgalactosaminyltransferase 2)
- ACAA2 (acetyl-CoA acyltransferase 2)
- ANGPTL4 (angiopoietin like 4)
- NUP93 (nucleoporin 93)
- APOA4 (apolipoprotein A4)
- APOA5 (apolipoprotein A5)

Gene set: hdl cholesterol
disease cluster belonging to disease group metabolic (Genetic Association Database)
